Organism: Mus musculus
Source: CellMarker 2.0
Tissue: Neural tube
Condition: normal

Marker genes (1):
- A2B5: experiment (PMID 10491261)

Cell type: Glial-restricted precursor, Neural tube
Papers: Lineage-restricted neural precursors can be isolated from both the mouse neural tube and cultured ES cells. Developmental biology 1999 (PMID 10491261)
